Organism: Homo sapiens
Source: miEAA, NPInter mature

microRNAs (7):
- hsa-miR-1323
- hsa-miR-600
- hsa-miR-1183
- hsa-miR-511-5p
- hsa-miR-3182
- hsa-miR-93-3p
- hsa-miR-509-3-5p

microRNA set: EZH2
